# ZNF490 (zinc finger protein 490)

Organism: Homo sapiens
Source: ChEA3 tissue library, fibroblast
Content: genes co-expressed with the factor in samples of this tissue

Co-expressed genes (300):
CTC-539A10.7 SCIMP CYP2B6 HSD17B13 KBTBD12 IZUMO1 C5AR2 AC110926.4 FAM153CP SLC11A1 FHIT ARHGEF15 GSTT4 RPL21P131 F2RL3 RP13-130D24.1 IZUMO2 RP11-648O15.1 AGBL1 PTGR2 MYCBPAP HMGB1P45 AC073065.3 RP11-771F20.1 RP11-434D12.1
FADS6 RPS6P20 MAPT TMEM14DP CELP RP11-23E10.4 CLNK SLC7A9 RP11-701I24.1 CCDC144CP ACBD7 PHKG1 USP9YP3 NCBP3 MRPS31P5 AOC4P SMARCE1P1 LYRM2 RP11-305B6.1 C12orf43 RGS22 SPDYE21 IRAK1BP1 SPN PLEKHD1
DNAH9 NPM1P33 RP11-203F10.6 SPATS2 RP3-342P20.2 C2orf92 RP11-390M11.1 RPL21P66 DNAAF8 CIITA LENG9 CTD-3214H19.12 DYNLL1P7 RP11-465N4.2 KCNG4 GLB1L3 COL27A1 RPL21P67 RP11-367G18.2 GPR82 TSLIG3C SYK GSTM4 BTBD10P1 CCDC198
RPS15AP11 DAND5 PPEF1 RBM43 RCL1 AC074019.2 DGCR5 C2orf81 TMEM266 ZNF716 GNAI3 EIF5AP2 RP11-339B9.1 HAMP RP11-151F5.2 AC008132.13 AS3MT CD300LG RP11-546B8.5 HAP1 TRMT10B HACE1 RPL21P126 SIGLEC8 RPL21P112
ZNF675 FUT1 ZNF394 CCDC180 IPO7P2 RALBP1 SSTR2 LRRD1 ZNF684 RP11-347C12.3 AC006335.11 GEMIN6 OLAH ASB18 CATSPERG FMC1 ELF5 MRO FAM153B HOGA1 TCEAL3 NMUR1 CTD-2550O8.5 TCF23 SREK1IP1
HVCN1 TIMM23B RPL32P3 CRTAM TMEM14B CTD-2090I13.3 PLA2G2C KCNE3 PLA2G2D SLC4A8 SPRYD3 RP11-3D23.1 RP11-617J18.1 RCVRN NOS1 GAPDHP72 PAEP ZNF350 RP11-307A17.2 KLHL33 CFAP107 GTF2IRD1 OTUD6A RP11-515E23.1 FGF9
FCAR NLRC3 RP11-464D20.2 C3orf62 MEFV ABHD1 AC005281.1 CCDC27 GRIK4 GTF2IP7 USP48 AC004953.1 THAP3 ZNF814 ZNF169 C5AR1 RPL21P42 MLIP MED18 MYL10 CFAP68 ATP1A4 ISG20L2 RNF157 RCSD1
AC016712.1 MPV17L PRKN DNASE1L3 RWDD4P1 ITK ZNF200 LA16C-431H6.6 TBC1D30 SCAI ELOVL7 BCAS4 CASP10 NPM1P39 ZNF8 SERPINA10 RP11-401E5.2 STAP2 PDE6A FBXO24 CTC-425K20.1 STRC NUFIP1P1 FUT8 SLFN12L
P2RX3 RP11-162A23.5 MTND4P30 ZNF620 BCL2L14 SMPD3 TMEM191C RP11-492M23.2 RP11-506B6.7 KCNJ16 RPS6KA5 SLC29A4 TSGA13 GK5 CTD-2521M24.4 EFHC2 CTC-329H14.1 CSF3R SCARF1 MTCO1P25 DNAAF1 KIR3DX1 ABCA13 LILRB5 TCAM1P
AC008565.1 FAM221A TTC22 ANKMY1 CTRL AARD HLA-V ZNF785 KLHL26 SLC19A3 ANKLE1 ST8SIA3 CRIPTO3 NPHS1 MRPL47 CNBD2 ISLR2 NIBAN3 FUT9 CA5A SPACA9 MTND1P15 CTD-2290C23.2 UNGP1 EIF2AK2
PLPP2 ZNF556 PKD1L2 PCDHA9 ZDHHC24 MORN3 SDR42E1 PHC3 TSPAN19 TNFRSF9 FAM227A BICDL1 CA6 GNLY RASGRP3 HSPA8P7 MAST1 GRM7 CFHR1 AGBL2 CD84 RNF222 GABRG3 ZNF567 VAV1
AL354828.1 CCDC30 ZNF383 RP11-294O2.1 CHN2 MRE11 AC012454.4 SLC52A1 TIMM8B CTSW RP11-52B19.10 PPP5D1P IPO5P1 PXMP4 SLC25A30 MS4A7 KCTD19 PLIN5 PRRG4 FER1L5 IKZF3 ZNF793 MTND2P12 ATF4P3 RP11-58E21.1
